polydrug use
Homo sapiens, DisGeNET, all sources

UMLS: C0678255
Class: Mental or Behavioral Dysfunction

Score below 0.1, mostly text-mined (7):
- CALM1 (calmodulin 1)
- CALM2 (calmodulin 2)
- CALM3 (calmodulin 3)
- KRIT1 (KRIT1 ankyrin repeat containing)
- RPS6KA3 (ribosomal protein S6 kinase A3)
- CRLS1 (cardiolipin synthase 1)
- CAMKMT (calmodulin-lysine N-methyltransferase)
